# Kininogen Deficiency, High Molecular Weight and Low Molecular Weight

Organism: Homo sapiens
Source: Rat Genome Database disease ontology annotations
Evidence codes: ISO sequence orthology

Genes annotated directly (1):
- KNG1 (kininogen 1): ISO PMID:11208766

Identifier: DOID:9007477
Parent terms: is a blood protein disease
